# TLR3 (toll like receptor 3)

Organism: Homo sapiens
Source: LncTarD

Negatively regulated targets (1):
- IL7R (interleukin 7 receptor): Oral squamous cell carcinoma, chemosensitivity(+); PMID 28138030
